Organism: Homo sapiens
Source: CellMarker 2.0
Tissue: Bone marrow
Condition: normal

Marker genes (14):
- AXL (AXL receptor tyrosine kinase): review (PMID 29313948)
- CD22 (CD22 molecule): review (PMID 29313948)
- CD33 (CD33 molecule): review (PMID 29313948)
- CD34 (CD34 molecule): experiment (PMID 26292072)
- CD45RA: experiment (PMID 26292072)
- CLEC4C (C-type lectin domain family 4 member C): reported as CD303; review (PMID 29313948)
- CSF1R (colony stimulating factor 1 receptor): reported as CD115; experiment (PMID 26292072)
- CSF2RA (colony stimulating factor 2 receptor subunit alpha): reported as CD116; experiment (PMID 26292072)
- CX3CR1 (C-X3-C motif chemokine receptor 1): review (PMID 29313948)
- FLT3 (fms related receptor tyrosine kinase 3): reported as CD135; experiment (PMID 26292072)
- IL3RA (interleukin 3 receptor subunit alpha): reported as CD123; experiment (PMID 26292072); review (PMID 29313948)
- KIT (KIT proto-oncogene, receptor tyrosine kinase): reported as CD117; experiment (PMID 26292072)
- SIGLEC1 (sialic acid binding Ig like lectin 1): reported as CD169; review (PMID 29313948)
- SIGLEC6 (sialic acid binding Ig like lectin 6): review (PMID 29313948)

Cell type: Dendritic cell progenitor, Bone marrow
Cell Ontology: CL:0002009
Papers: Defining human dendritic cell progenitors by multiparametric flow cytometry. Nature protocols 2015 (PMID 26292072) | Human dendritic cell subsets: an update. Immunology 2018 (PMID 29313948)
